Disease: renal agenesis
Species: Xenopus tropicalis
Database: Alliance of Genome Resources disease annotations
Description: A renal disease that is characterized by the failure of one or both kidneys to develop.
Identifier: DOID:14766
Synonyms: bilateral renal agenesis; hereditary renal agenesis; Hereditary Renal Aplasia; hereditary urogenital adysplasia; HRA; RENAL ADYSPLASIA
Parent terms: is a kidney disease; is a Urogenital Abnormalities
Child terms with annotated genes: bilateral renal aplasia (1)
Evidence codes: IEA electronic annotation

Associated genes (4):
- fgf20 (fibroblast growth factor 20): implicated via orthology, IEA based on FGF20 (Hsa)
- gfra1 (GDNF family receptor alpha 1): implicated via orthology, IEA based on GFRA1 (Hsa)
- greb1l (GREB1 like retinoic acid receptor coactivator): implicated via orthology, IEA based on GREB1L (Hsa), greb1l (Dre)
- itga8 (integrin subunit alpha 8): implicated via orthology, IEA based on ITGA8 (Hsa)

Further genes annotated to more specific terms (1):
- npnt (nephronectin)
